intein-mediated protein splicing
Danio rerio, Gene Ontology annotations

The removal of an internal amino acid sequence (an intein) from a protein during protein maturation; the excision of inteins is precise and the N- and C-terminal exteins are joined by a normal peptide bond. Protein splicing involves 4 nucleophilic displacements by the 3 conserved splice junction residues.

Identifier: GO:0016539
Parent terms: is a protein splicing
Aspect: biological process
Evidence codes: IEA electronic annotation

Genes annotated directly (2):
- ihhb (Indian hedgehog signaling molecule b): involved in, IEA
- shha (sonic hedgehog signaling molecule a): involved in, IEA
